Gene set: positive regulation of neuroinflammatory response
Species: Homo sapiens
Database: Harmonizome dataset GO Biological Process Annotations 2025
Link: http://amigo.geneontology.org/amigo/term/GO:0150078
Set type: biological process
Association: gene-biological process associations from curated gene annotations
Measurement: association by literature curation

Genes (13):
- CCL3 (C-C motif chemokine ligand 3)
- IL18 (interleukin 18)
- IL1B (interleukin 1 beta)
- IL33 (interleukin 33)
- IL6 (interleukin 6)
- MMP8 (matrix metallopeptidase 8)
- NUPR1 (nuclear protein 1, transcriptional regulator)
- PLCG2 (phospholipase C gamma 2)
- STAP1 (signal transducing adaptor family member 1)
- TAFA3 (TAFA chemokine like family member 3)
- TNF (tumor necrosis factor)
- TREM2 (triggering receptor expressed on myeloid cells 2)
- TTBK1 (tau tubulin kinase 1)
